# vitamin D-dependent rickets type 1A

Organism: Rattus norvegicus
Source: Rat Genome Database disease ontology annotations
Evidence codes: IMP mutant phenotype; ISO sequence orthology

A vitamin D-dependent rickets that is characterized by abnormally low levels of calcitriol and that has material basis in mutation in the gene encoding 25-hydroxyvitamin D3-1-alpha-hydroxylase (CYP27B1) on chromosome 12q13.

Genes annotated directly (2):
- Cyp27b1 (cytochrome P450, family 27, subfamily b, polypeptide 1): ISO from CTD; ISO from OMIM; ISO from ClinVar PMID:10518789 | treatment, IMP PMID:32231239
- Cyp27b1<em1Thka>: treatment, IMP PMID:32231239

Identifier: DOID:0080886
Synonyms: 1-alpha, 25-hydroxyvitamin D3 deficiency, selective; 1-alpha-hydroxylase deficiency; 25-Hydroxycholecalciferol-1-Hydroxylase Deficiency; CYP27B1-RELATED CONDITION; PDDR1A; PDDR IA
Parent terms: is a autosomal recessive disease; is a vitamin D-dependent rickets
